RO4241984-000
Homo sapiens, Probes & Drugs

Targets (6):
- ATM (ATM serine/threonine kinase): inhibitor; biochemical pActivity 6.49
- CDC7 (cell division cycle 7): biochemical pActivity 7.9
- CLK4 (CDC like kinase 4): inhibitor; biochemical pActivity 5.85
- CSNK1A1 (casein kinase 1 alpha 1): inhibitor; biochemical pActivity 5.98
- CSNK1D (casein kinase 1 delta): inhibitor; biochemical pActivity 5.77
- DBF4 (DBF4-CDC7 kinase regulatory subunit): biochemical pActivity 7.9
